Organism: Mus musculus
Source: DIANA-TarBase v9

Targets supported by HITS-CLIP (10):
- Dhrs7b (dehydrogenase/reductase 7B)
- Dll1 (delta like canonical Notch ligand 1)
- Kdm2a (lysine (K)-specific demethylase 2A)
- Rab11b (RAB11B, member RAS oncogene family)
- Rnf222 (ring finger protein 222)
- Satb1 (special AT-rich sequence binding protein 1)
- Trib1 (tribbles pseudokinase 1)
- Trp53inp1 (transformation related protein 53 inducible nuclear protein 1)
- Zbtb41 (zinc finger and BTB domain containing 41)
- Zfyve1 (zinc finger, FYVE domain containing 1)

microRNA: mmu-miR-669a-5p
